# kinesin II complex (GO:0016939)

Organism: Homo sapiens
Source: miEAA, GO Annotations indirect mature

microRNAs (175):
hsa-miR-10a-5p, hsa-miR-1224-3p, hsa-miR-1226-5p, hsa-miR-1228-3p, hsa-miR-1260a, hsa-miR-1260b, hsa-miR-1281, hsa-miR-129-5p, hsa-miR-1292-3p, hsa-miR-1292-5p, hsa-miR-1294, hsa-miR-1297, hsa-miR-1304-5p, hsa-miR-142-5p, hsa-miR-146b-3p, hsa-miR-150-5p, hsa-miR-155-5p, hsa-miR-15a-5p, hsa-miR-15b-5p, hsa-miR-16-5p, hsa-miR-181a-5p, hsa-miR-181b-5p, hsa-miR-181c-5p, hsa-miR-181d-5p, hsa-miR-1827,
hsa-miR-188-3p, hsa-miR-188-5p, hsa-miR-1910-3p, hsa-miR-1914-3p, hsa-miR-1915-3p, hsa-miR-195-5p, hsa-miR-1976, hsa-miR-19a-3p, hsa-miR-19b-3p, hsa-miR-204-3p, hsa-miR-21-5p, hsa-miR-222-3p, hsa-miR-24-3p, hsa-miR-2467-3p, hsa-miR-26a-5p, hsa-miR-26b-5p, hsa-miR-3156-3p, hsa-miR-3173-5p, hsa-miR-3184-5p, hsa-miR-32-3p, hsa-miR-324-5p, hsa-miR-342-3p, hsa-miR-3612, hsa-miR-377-5p, hsa-miR-3915,
hsa-miR-3928-3p, hsa-miR-3929, hsa-miR-3934-5p, hsa-miR-410-3p, hsa-miR-423-5p, hsa-miR-425-5p, hsa-miR-4252, hsa-miR-4257, hsa-miR-4279, hsa-miR-4282, hsa-miR-4284, hsa-miR-4292, hsa-miR-4294, hsa-miR-4316, hsa-miR-4424, hsa-miR-4465, hsa-miR-4468, hsa-miR-4471, hsa-miR-4478, hsa-miR-4485-5p, hsa-miR-4496, hsa-miR-4537, hsa-miR-455-3p, hsa-miR-4646-5p, hsa-miR-4649-3p,
hsa-miR-4682, hsa-miR-4695-5p, hsa-miR-4716-3p, hsa-miR-4722-3p, hsa-miR-4722-5p, hsa-miR-4723-5p, hsa-miR-4726-3p, hsa-miR-4755-3p, hsa-miR-4768-3p, hsa-miR-4780, hsa-miR-4793-3p, hsa-miR-485-5p, hsa-miR-5008-5p, hsa-miR-508-5p, hsa-miR-5089-5p, hsa-miR-5194, hsa-miR-545-5p, hsa-miR-548a-5p, hsa-miR-548ab, hsa-miR-548ad-5p, hsa-miR-548ae-5p, hsa-miR-548ak, hsa-miR-548am-5p, hsa-miR-548ap-5p, hsa-miR-548aq-5p,
hsa-miR-548ar-5p, hsa-miR-548as-5p, hsa-miR-548au-5p, hsa-miR-548av-5p, hsa-miR-548ay-5p, hsa-miR-548b-5p, hsa-miR-548bb-5p, hsa-miR-548c-5p, hsa-miR-548d-5p, hsa-miR-548h-5p, hsa-miR-548i, hsa-miR-548j-5p, hsa-miR-548k, hsa-miR-548l, hsa-miR-548o-5p, hsa-miR-548w, hsa-miR-548y, hsa-miR-552-3p, hsa-miR-559, hsa-miR-5590-3p, hsa-miR-562, hsa-miR-5687, hsa-miR-5697, hsa-miR-5698, hsa-miR-6086,
hsa-miR-6089, hsa-miR-619-5p, hsa-miR-623, hsa-miR-646, hsa-miR-6499-3p, hsa-miR-650, hsa-miR-6504-3p, hsa-miR-6506-5p, hsa-miR-6511a-5p, hsa-miR-6513-3p, hsa-miR-6516-5p, hsa-miR-665, hsa-miR-671-3p, hsa-miR-6727-3p, hsa-miR-6734-5p, hsa-miR-6738-5p, hsa-miR-6747-3p, hsa-miR-6750-3p, hsa-miR-6764-5p, hsa-miR-6765-5p, hsa-miR-6778-3p, hsa-miR-6780b-3p, hsa-miR-6791-5p, hsa-miR-6794-5p, hsa-miR-6799-3p,
hsa-miR-6808-5p, hsa-miR-6814-5p, hsa-miR-6821-5p, hsa-miR-6834-5p, hsa-miR-6840-3p, hsa-miR-6866-3p, hsa-miR-6870-5p, hsa-miR-6884-5p, hsa-miR-6893-5p, hsa-miR-7111-5p, hsa-miR-7151-3p, hsa-miR-7160-5p, hsa-miR-7703, hsa-miR-7976, hsa-miR-7977, hsa-miR-8054, hsa-miR-8055, hsa-miR-8059, hsa-miR-8062, hsa-miR-8066, hsa-miR-8077, hsa-miR-874-3p, hsa-miR-888-5p, hsa-miR-933, hsa-miR-940
